Organism: Mus musculus
Source: MSigDB 2026.2.Mm, GO biological process

Members (13):
- Ctbs (chitobiase)
- Gm2a (GM2 ganglioside activator protein)
- Hexb (hexosaminidase B)
- Lct (lactase)
- Man2b2 (mannosidase 2, alpha B2)
- Man2c1 (mannosidase, alpha, class 2C, member 1)
- Mgam (maltase-glucoamylase)
- Neu1 (neuraminidase 1)
- Neu2 (neuraminidase 2)
- Neu3 (neuraminidase 3)
- Neu4 (sialidase 4)
- Sis (sucrase isomaltase)
- Treh (trehalase (brush-border membrane glycoprotein))

Set: GOBP_OLIGOSACCHARIDE_CATABOLIC_PROCESS
oligosaccharide catabolic process
Exact source: GO:0009313
